PMC7059166 F2
Homo sapiens, Enrichr library PFOCR Pathways 2023

Study: PMC7059166
Set type: genes read from a pathway figure of a published paper
Resource: https://pfocr.wikipathways.org/

Genes (9):
- APC (APC regulator of Wnt signaling pathway)
- CAT (catalase)
- GSK3B (glycogen synthase kinase 3 beta)
- LEF1 (lymphoid enhancer binding factor 1)
- LGR4 (leucine rich repeat containing G protein-coupled receptor 4)
- LGR5 (leucine rich repeat containing G protein-coupled receptor 5)
- LGR6 (leucine rich repeat containing G protein-coupled receptor 6)
- LRP5 (LDL receptor related protein 5)
- LRP6 (LDL receptor related protein 6)
